Organism: Mus musculus
Source: miEAA, miRTarBase mature

microRNAs (1):
mmu-miR-15a-5p

microRNA set: Trit1
